# defense response to protozoan (GO:0042832)

Organism: Homo sapiens
Source: miEAA, GO Annotations indirect mature

microRNAs (163):
hsa-miR-4537, hsa-miR-149-3p, hsa-miR-6883-5p, hsa-miR-30c-1-3p, hsa-miR-6715b-3p, hsa-miR-6785-5p, hsa-miR-30b-3p, hsa-miR-744-3p, hsa-miR-548d-3p, hsa-miR-6847-3p, hsa-miR-4319, hsa-miR-4668-5p, hsa-miR-484, hsa-miR-6788-5p, hsa-miR-433-3p, hsa-miR-6751-3p, hsa-miR-195-5p, hsa-miR-26a-5p, hsa-miR-3143, hsa-miR-146a-3p, hsa-miR-145-5p, hsa-miR-1976, hsa-miR-375-3p, hsa-miR-6833-3p, hsa-miR-6130,
hsa-miR-1273h-5p, hsa-miR-4746-3p, hsa-miR-320c, hsa-miR-548ae-3p, hsa-miR-6758-3p, hsa-miR-6500-5p, hsa-miR-7847-3p, hsa-miR-503-5p, hsa-miR-4678, hsa-miR-6760-5p, hsa-miR-5690, hsa-miR-6727-3p, hsa-miR-558, hsa-miR-6778-3p, hsa-miR-1234-3p, hsa-miR-6792-5p, hsa-miR-6817-3p, hsa-miR-548aq-3p, hsa-miR-4313, hsa-miR-6501-5p, hsa-miR-4714-5p, hsa-miR-155-3p, hsa-miR-30c-2-3p, hsa-miR-384, hsa-miR-548am-3p,
hsa-miR-628-3p, hsa-miR-125b-5p, hsa-miR-196a-3p, hsa-miR-4284, hsa-miR-4503, hsa-miR-6821-3p, hsa-miR-6790-3p, hsa-miR-6127, hsa-miR-378a-5p, hsa-miR-6747-3p, hsa-miR-203a-3p, hsa-miR-21-5p, hsa-miR-6833-5p, hsa-miR-6873-5p, hsa-miR-155-5p, hsa-miR-26b-5p, hsa-miR-24-3p, hsa-miR-15b-5p, hsa-miR-383-3p, hsa-miR-331-5p, hsa-miR-122-5p, hsa-miR-5006-3p, hsa-miR-3155b, hsa-miR-1324, hsa-miR-3614-5p,
hsa-miR-93-5p, hsa-miR-486-5p, hsa-miR-3689b-3p, hsa-miR-6799-5p, hsa-miR-628-5p, hsa-miR-4279, hsa-miR-5693, hsa-miR-6827-3p, hsa-miR-548j-3p, hsa-miR-574-3p, hsa-miR-6780a-5p, hsa-miR-6129, hsa-miR-4633-3p, hsa-miR-640, hsa-miR-760, hsa-miR-186-5p, hsa-miR-1908-3p, hsa-miR-149-5p, hsa-miR-4752, hsa-miR-224-5p, hsa-miR-4638-5p, hsa-miR-92b-3p, hsa-miR-4728-5p, hsa-miR-182-5p, hsa-miR-92a-3p,
hsa-miR-548h-3p, hsa-miR-6794-3p, hsa-miR-543, hsa-miR-4639-3p, hsa-miR-15a-5p, hsa-miR-1199-3p, hsa-miR-3155a, hsa-miR-4755-5p, hsa-miR-548bb-3p, hsa-miR-6778-5p, hsa-miR-497-3p, hsa-miR-367-5p, hsa-miR-3689c, hsa-miR-6779-5p, hsa-miR-7977, hsa-miR-16-5p, hsa-miR-7106-5p, hsa-miR-4446-5p, hsa-miR-377-5p, hsa-miR-125a-3p, hsa-miR-34a-5p, hsa-miR-1236-3p, hsa-miR-6874-5p, hsa-miR-6515-3p, hsa-miR-942-5p,
hsa-miR-887-5p, hsa-miR-7107-5p, hsa-miR-6086, hsa-miR-1233-5p, hsa-miR-548ah-3p, hsa-miR-3685, hsa-miR-6133, hsa-miR-548ac, hsa-miR-1307-3p, hsa-miR-1233-3p, hsa-miR-6809-3p, hsa-miR-4510, hsa-miR-4709-5p, hsa-miR-548z, hsa-miR-4423-5p, hsa-miR-339-5p, hsa-miR-3689a-3p, hsa-miR-193a-3p, hsa-miR-4766-5p, hsa-miR-125a-5p, hsa-miR-335-5p, hsa-miR-122-3p, hsa-miR-4768-5p, hsa-miR-3943, hsa-miR-1267,
hsa-miR-6853-5p, hsa-miR-6499-3p, hsa-miR-4722-3p, hsa-miR-548x-3p, hsa-miR-1199-5p, hsa-miR-548aj-3p, hsa-miR-3664-5p, hsa-miR-6806-5p, hsa-miR-340-3p, hsa-miR-325, hsa-miR-4777-3p, hsa-miR-124-3p, hsa-miR-1225-3p
